Organism: Mus musculus
Source: Gene Ontology annotations
Aspect: biological process
Evidence codes: IDA direct assay; IEA electronic annotation; ISO sequence orthology; ISS sequence or structural similarity

Genes annotated directly (5):
- Furin (furin, paired basic amino acid cleaving enzyme): involved in, ISS; IEA; ISO
- Pcsk5 (proprotein convertase subtilisin/kexin type 5): involved in, IDA (has input Gdf11) PMID:18519639
- Cma1 (chymase 1, mast cell): involved in, ISO
- Casp1 (caspase 1): involved in, ISO
- Adam17 (a disintegrin and metallopeptidase domain 17): involved in, IEA; ISO

GO term: cytokine precursor processing
The cleavage of a peptide bond in a precursor form of a cytokine, resulting in the mature (active) form of the cytokine.
Identifier: GO:0140447
Parent terms: is a signaling receptor ligand precursor processing; part of cytokine production
